# Brain_CT1_NK cell

Organism: Homo sapiens
Source: Harmonizome dataset HuBMAP ASCT+B Augmented with RNA-seq Coexpression
Set type: cell type
Association: gene-cell type associations from curated genetic association studies
Measurement: association by various assays and literature curation

Genes (8):
CST7, CTSW, GNLY, GZMA, GZMB, GZMH, NKG7, PRF1
